PMC9052922-2020 267096 NAPOLI TABS7 SUPPL.xlsx-EnrichR PT-CHEK1 Bound CHEK1
Homo sapiens, Enrichr library Rummagene kinases

Study: PMC9052922
Set type: gene sets mined from supplementary tables of open-access papers
Resource: https://rummagene.com/

Genes (19):
SRSF10, VRK1, CDCA7L, PUS7, NCAPG, CDCA7, DEPDC1, TTK, XPO1, DTL, DDX18, CSE1L, LIN9, FANCD2, RPA3, MSH2, PRIM2, DLGAP5, ZGRF1
